spontaneous exocytosis of neurotransmitter
Mus musculus, Gene Ontology annotations

The release of a neurotransmitter into the synaptic cleft, where the release step is independent of the presence of calcium ions (Ca2+). The neurotransmitter is contained within a membrane-bounded vesicle, and is released by fusion of the vesicle with the presynaptic plasma membrane of a nerve cell.

Identifier: GO:0048792
Synonyms: spontaneous synaptic vesicle exocytosis
Parent terms: is a neurotransmitter secretion; is a synaptic vesicle exocytosis
Aspect: biological process
Evidence codes: IEA electronic annotation; ISO sequence orthology

Genes annotated directly (2):
- Prkaca (protein kinase, cAMP dependent, catalytic, alpha): involved in, ISO
- Syt12 (synaptotagmin XII): involved in, IEA
